GO term: mitochondrial alanyl-tRNA aminoacylation
Species: Rattus norvegicus
Database: Gene Ontology annotations
Description: The process of coupling alanine to alanyl-tRNA in a mitochondrion, catalyzed by alanyl-tRNA synthetase. In tRNA aminoacylation, the amino acid is first activated by linkage to AMP and then transferred to either the 2'- or the 3'-hydroxyl group of the 3'-adenosine residue of the tRNA.
Identifier: GO:0070143
Parent terms: is a alanyl-tRNA aminoacylation; is a tRNA aminoacylation for mitochondrial protein translation
Aspect: biological process
Evidence codes: IBA biological aspect of ancestor; ISO sequence orthology

Genes annotated directly (1):
- Aars2 (alanyl-tRNA synthetase 2, mitochondrial): involved in, IBA; ISO
